Organism: Macaca mulatta
Source: Gene Ontology annotations
Aspect: molecular function
Evidence codes: IEA electronic annotation

Genes annotated directly (1):
- ARSB (arylsulfatase B): enables, IEA

GO term: N-acetylgalactosamine-4-sulfatase activity
Catalysis of the hydrolysis of the 4-sulfate groups of the N-acetyl-D-galactosamine 4-sulfate units of chondroitin sulfate and dermatan sulfate.
Identifier: GO:0003943
Synonyms: arylsulfatase B; N-acetylgalactosamine-4-sulphatase activity
Parent terms: is a sulfuric ester hydrolase activity
